Organism: Homo sapiens
Source: GenCC gene-disease validity submissions

Genes (5):
- EIF2B1 (eukaryotic translation initiation factor 2B subunit alpha): supportive (autosomal recessive, Orphanet) PMID:20301435
- EIF2B2 (eukaryotic translation initiation factor 2B subunit beta): supportive (autosomal recessive, Orphanet) PMID:20301435
- EIF2B3 (eukaryotic translation initiation factor 2B subunit gamma): supportive (autosomal recessive, Orphanet) PMID:20301435
- EIF2B4 (eukaryotic translation initiation factor 2B subunit delta): supportive (autosomal recessive, Orphanet) PMID:20301435
- EIF2B5 (eukaryotic translation initiation factor 2B subunit epsilon): supportive (autosomal recessive, Orphanet) PMID:20301435

Disease: late infantile CACH syndrome
Identifier: MONDO:0015520
